# retrograde vesicle-mediated transport, Golgi to endoplasmic reticulum

Organism: Canis lupus familiaris
Source: Gene Ontology annotations
Aspect: biological process
Evidence codes: IBA biological aspect of ancestor; IEA electronic annotation

The directed movement of substances from the Golgi back to the endoplasmic reticulum, mediated by vesicles bearing specific protein coats such as COPI or COG.

Genes annotated directly (3):
- COPG1 (COPI coat complex subunit gamma 1): involved in, IBA
- COPG2 (COPI coat complex subunit gamma 2): involved in, IBA
- SCFD1 (sec1 family domain containing 1): involved in, IBA

Genes annotated directly: involved in, IBA; IEA (10):
RER1, USE1, COPA, STX18, LOC609055, ERGIC2, ATP9B, ERGIC1, COPB2, GBF1

Genes annotated directly: involved in, IEA; IBA (4):
- TMEM115 (transmembrane protein 115)
- A0A8I3RU45
- RINT1 (RAD50 interactor 1)
- BNIP1 (BCL2 interacting protein 1)

Genes annotated directly: involved in, IEA (27):
- A0A8I3MNU4
- A0A8I3N4W0
- ARCN1 (archain 1)
- ARF5 (ADP ribosylation factor 5)
- ARFGAP2 (ADP ribosylation factor GTPase activating protein 2)
- ARFGAP3 (ADP ribosylation factor GTPase activating protein 3)
- ATP9A (ATPase phospholipid transporting 9A (putative))
- BICD2 (BICD cargo adaptor 2)
- COG3 (component of oligomeric golgi complex 3)
- COG4 (component of oligomeric golgi complex 4)
- COG7 (component of oligomeric golgi complex 7)
- COPE (COPI coat complex subunit epsilon)
- COPZ1 (COPI coat complex subunit zeta 1)
- COPZ2 (COPI coat complex subunit zeta 2)
- ERGIC3 (ERGIC and golgi 3)
- GOLPH3 (golgi phosphoprotein 3)
- GOLPH3L (golgi phosphoprotein 3 like)
- HTT (huntingtin)
- LMAN2 (lectin, mannose binding 2)
- NBAS (NBAS subunit of NRZ tethering complex)
- PITPNB (phosphatidylinositol transfer protein beta)
- PLPP3 (phospholipid phosphatase 3)
- PSMD14 (proteasome 26S subunit, non-ATPase 14)
- RAB6A (RAB6A, member RAS oncogene family)
- SCYL1 (SCY1 like pseudokinase 1)
- TMF1 (TATA element modulatory factor 1)
- UVRAG (UV radiation resistance associated)

Identifier: GO:0006890
Synonyms: cis-Golgi to rough endoplasmic reticulum transport; cis-Golgi to rough endoplasmic reticulum vesicle-mediated transport; cis-Golgi to rough ER transport; cis-Golgi to rough ER vesicle-mediated transport; retrograde (Golgi to ER) transport; retrograde transport, Golgi to endoplasmic reticulum
Parent terms: is a Golgi vesicle transport
